retinitis pigmentosa 81
Homo sapiens, GenCC gene-disease validity submissions

Identifier: MONDO:0036482

Genes (1):
- IFT43 (intraflagellar transport 43): limited (autosomal recessive, Ambry Genetics); limited (unknown, Labcorp Genetics (formerly Invitae)) PMID:28973684; limited (autosomal recessive, G2P) PMID:28973684; strong (autosomal recessive, PanelApp Australia) PMID:21378380 PMID:28400947
